Organism: Xenopus tropicalis
Source: Gene Ontology annotations
Aspect: molecular function
Evidence codes: IEA electronic annotation

Genes annotated directly: enables, IEA (11):
atp13a1, atp13a2, atp13a3, atp13a4, atp13a5, atp13a5l, atp13a5l.2, atp13a5l.3, atp13al, LOC100494846, LOC116406486

Further genes annotated to more specific terms (18):
- atp12al (ATPase, H+/k+ transporting, nongastric, alpha polypeptide like)
- atp1a1 (ATPase Na+/K+ transporting subunit alpha 1)
- atp1a2 (ATPase, Na+/K+ transporting, alpha 2 polypeptide)
- atp1a3 (ATPase, Na+/K+ transporting, alpha 3 polypeptide)
- atp2a1 (ATPase, Ca++ transporting, cardiac muscle, fast twitch 1)
- atp2a2 (ATPase, Ca++ transporting, cardiac muscle, slow twitch 2)
- atp2a3 (ATPase sarcoplasmic/endoplasmic reticulum Ca2+ transporting 3)
- atp2b1 (ATPase, Ca++ transporting, plasma membrane 1)
- atp2b2 (ATPase plasma membrane Ca2+ transporting 2)
- atp2b3 (ATPase, Ca++ transporting, plasma membrane 3)
- atp2b4 (ATPase plasma membrane Ca2+ transporting 4)
- atp2c1 (ATPase, Ca++ transporting, type 2C, member 1)
- atp2c2 (ATPase, Ca++ transporting, type 2C, member 2)
- atp4a (ATPase H+/K+ transporting subunit alpha)
- atp7a (ATPase copper transporting alpha)
- atp7b (ATPase, Cu++ transporting, beta polypeptide)
- LOC100488346
- tmem94 (transmembrane protein 94)

GO term: P-type transmembrane transporter activity
Primary active transporter that auto-phosphorylates (hence P) at a key conserved aspartate residue, generating a conformational change that allows transport of the substrate. Hydrolysis of the phosphorylated Asp residue, catalyzed by the actuator (A) domain, results in another state with occluded substrates. Upon dissociation of Mg2+ and Pi, the enzyme reverts to the initial state, in which the counter-transported substrate is released into the cytosol.
Identifier: GO:0140358
Synonyms: E1-E2 ATPase; P-type ATPase
Parent terms: is a ATPase-coupled transmembrane transporter activity
Child terms with annotated genes: P-type ion transporter activity (23)
